# rno-miR-206

Organism: Rattus norvegicus
Source: miRecords validated targets

Validated targets (1):
- Igf1 (insulin-like growth factor 1): PMID 19245789
